KBTBD2 (Homo sapiens): relations recorded in curated interaction databases

KBTBD2 interacts with ALOX15B (IntAct/BioGRID) [PMID 28514442, 33961781]; ARL10 (BioGRID) [PMID 35844135]; CAMK2D (IntAct) [PMID 29426014]; CUL3 (IntAct/BioGRID) [PMID 21145461, 27708159, 28514442, 33961781, 34591642, 34878901 and 1 more]; DYNC1I2 (BioGRID) [PMID 28718761]; FMR1 (IntAct/BioGRID) [PMID 26186194, 28514442, 33961781]; LMO1 (BioGRID) [PMID 33961781]; NXF1 (BioGRID) [PMID 22658674]; PIK3R1 (BioGRID) [PMID 27708159]; SNX27 (BioGRID) [PMID 34315543]; TRIM67 (BioGRID) [PMID 36215168]; UBXN7 (BioGRID) [PMID 18775313].